Organism: Candidozyma auris
Source: Gene Ontology annotations
Aspect: molecular function
Evidence codes: IEA electronic annotation

Genes annotated directly (2):
- B9J08_003535: enables, IEA
- B9J08_002675: enables, IEA

GO term: ATP-dependent protein-DNA complex displacement activity
An activity that displaces proteins or protein complexes from DNA, sometimes in a 'wire stripping' fashion, driven by ATP hydrolysis.
Identifier: GO:0061995
Parent terms: is a ATP-dependent protein-DNA unloader activity
